Ferroptosis suppressors, FerrDb: gene and evidence
Organism: Homo sapiens

SQLE: SQLE reduces intracellular ROS and inhibits ferroptosis [SQLE promotes CCNB1, CCNB1 inhibits Ferroptosis; validated; PMID 37839786]
VKORC1L1: Here, we identified vitamin K epoxide reductase complex subunit 1 like 1 (VKORC1L1) as a potent ferroptosis repressor [VKORC1L1 inhibits Ferroptosis; validated; PMID 37467745]
GATA3: GATA3 promotes doxorubicin resistance by inhibiting CYB5R2-mediated iron metabolism and ferroptosis [GATA3 inhibits CYB5R2, CYB5R2 promotes Ferroptosis; validated; PMID 37230023]
XIST: LncRNA-XIST increases the activity of lung adenocarcinoma cells and inhibits ferroptosis by up-regulating GPX4 [XIST promotes GPX4, GPX4 inhibits Ferroptosis; validated; PMID 38153663]
USP5: Knockout of USP5 promotes ferroptosis [USP5 promotes LSH, LSH inhibits Ferroptosis; validated; PMID 37492786] Moreover, USP5 depletion induced ferroptosis in NSCLC cell lines [USP5 inhibits Ferroptosis; validated; PMID 39397222]
AKT1: Together, targeting AKT reduced the protein level of GPX4 and strengthened the level of ROS, which demonstrated the AKT inhibition induced the occurrence of ferroptosis via GPX4 decreasing [AKT1 promotes GPX4, GPX4 inhibits Ferroptosis; validated; PMID 38102129]
STARD7: PARL and STARD7 protect cells against ferroptosis [STARD7 inhibits Ferroptosis; validated; PMID 36658222]
METTL9: Mechanistically, we identified that METTL9 acted as a regulator of SLC7A11, increased the expression of SLC7A11, leading to inhibition of cell ferroptosis, subsequently inducing the growth and metastasis of HCC [METTL9 promotes SLC7A11, SLC7A11 inhibits Ferroptosis; validated; PMID 38017014]
ELOVL5: Knockdown of either ELOVL5 or IGFBP6 gene increases sensitivity to ferroptosis [ELOVL5 promotes GPX4, GPX4 inhibits Ferroptosis; validated; PMID 36714261]
IGFBP6: Knockdown of either ELOVL5 or IGFBP6 gene increases sensitivity to ferroptosis [IGFBP6 promotes GPX4, GPX4 inhibits Ferroptosis; validated; PMID 36714261]
TMEM44-AS1: TMEM44-AS1 inhibited ferroptosis in ESCC cells, and ferroptosis levels were significantly increased after knockdown of TMEM44-AS1 [TMEM44-AS1 promotes GPX4, GPX4 inhibits Ferroptosis; validated; PMID 38040698]
KMT5A: SETD8 inhibits ferroptosis in pancreatic cancer by inhibiting the expression of RRAD [KMT5A inhibits RRAD, RRAD promotes Ferroptosis; validated; PMID 36934248] SETD8 knockdown induced apoptosis and ferroptosis of ES cells [KMT5A promotes YBX1, YBX1 promotes RAC3, RAC3 inhibits Ferroptosis; validated; PMID 38987564]
MALT1: In conclusion, the present study demonstrated that MALT1 inhibition induces ferroptosis of vascular SMCs, likely contributing to its amelioration of proliferative vascular diseases [MALT1 inhibits Ferroptosis; validated; PMID 38097554]
NDRG1: NDRG1 Inhibition Induced HCC Cells Ferroptosis and Contribute to RLS3-Induced Ferroptosis [NDRG1 promotes GPX4, GPX4 inhibits Ferroptosis; validated; PMID 37208604]
LINC00641: Interestingly, LINC00641 knockdown in lung cancer cells increased the arachidonic acid metabolism and promoted ferroptosis sensitivity [LINC00641 inhibits PTGS2, PTGS2 promotes Ferroptosis, LINC00641 promotes SLC7A11, SLC7A11 inhibits Ferroptosis; validated; PMID 37311754]
ACAT2: Acetyl-CoA Acetyltransferase 2 Confers Radioresistance by Inhibiting Ferroptosis in Esophageal Squamous Cell Carcinoma [ACAT2 promotes GPX4, GPX4 inhibits Ferroptosis; validated; PMID 37244629] Moreover, ACAT2 silencing promoted the ferroptosis of EC cells [ACAT2 inhibits Ferroptosis; validated; PMID 39077810]
NFKB2: Knockdown of NFKB2 enhanced ferroptosis sensitivity and reversed TMZ resistanc [NFKB2 promotes LCN2, LCN2 promotes FPN1, FPN1 inhibits Ferroptosis; validated; PMID 37520713]
POLQ: Furthermore, we found that POLQ expression correlated with resistance to ferroptosis, and POLQ inhibition renders gastric cancer cells more vulnerable to ferroptosis [POLQ promotes E2F4, E2F4 promotes DHODH, DHODH inhibits Ferroptosis; validated; PMID 38575587]
METTL17: METTL17 expression positively correlates with the resistance of cancer cells to ferroptosis, and the knockdown of METTL17 sensitizes CRC cells to ferroptosis [METTL17 inhibits Ferroptosis; validated; PMID 38377789]
PRR11: PRR11 deletion rendered GBM susceptible to RSL3-induced ferroptosis [PRR11 promotes DHODH, DHODH inhibits Ferroptosis; validated; PMID 38838551]
WDR45: WIPI4 loss of function induces ferroptosis [WDR45 inhibits Ferroptosis; validated; PMID 38454050]
SOX13: SOX13 upregulated SCAF1 to boost ferroptosis-resistance [SOX13 promotes SCAF1, SCAF1 inhibits Ferroptosis; validated; PMID 38769295]
CYTOR: Here, we demonstrated that long-noncoding RNA LINC00152 confers tamoxifen resistance by blocking tamoxifen-induced ferroptosis, an iron-mediated cell death [CYTOR promotes PDE4D, PDE4D inhibits (cAMP/PKA/CREB), (cAMP/PKA/CREB) promotes TRPC1, TRPC1 promotes Ferroptosis; validated; PMID 38879508]
MYEOV: Super-enhancer mediated upregulation of MYEOV suppresses ferroptosis in lung adenocarcinoma [MYEOV inhibits SMPD1, SMPD1 inhibits GPX4, GPX4 inhibits Ferroptosis; validated; PMID 38490328]
CARD9: Collectively, our findings show that CARD9 ablation enhances mitochondria-mediated ferroptosis in MDSCs, which negatively regulates antifungal immunity [CARD9 promotes SLC7A11, SLC7A11 inhibits Ferroptosis; validated; PMID 38566195]
